# U4/U6 x U5 tri-snRNP complex

Organism: Homo sapiens
Source: Harmonizome dataset GO Cellular Component Annotations 2023
Set type: cellular component
Association: gene-cellular component associations from curated gene annotations
Measurement: association by literature curation

A ribonucleoprotein complex formed by the association of the U4/U6 and U5 small nuclear ribonucleoproteins. (Gene Ontology, GO_0046540)

Genes (36):
SNRPD3 SNRPB LSM8 SNRPN SNRPF SNRNP200 SNRPA SNRPG PRPF31 PRPF18 LSM3 TXNL4A SART1 SNRPD1 PRPF3 EFTUD2 LSM2 USP39 SNU13 LSM7 PRPF4 RBM42 SNRPD2 LSM5 LSM6
ZMAT2 LSM4 DDX23 PRPF6 SNRNP27 TXNL4B PRPF8 CD2BP2 SNRNP40 SNRPE PPIH

Link: http://amigo.geneontology.org/amigo/term/GO:0046540
